Simian retrovirus 2: curated Gene Ontology annotations
Source: UniProt-GOA
Evidence codes: ISS sequence or structural similarity

dUTP diphosphatase activity (molecular function, GO:0004170)
- pro (Gag-Pro polyprotein): enables, ISS
- pol (Gag-Pro-Pol polyprotein): enables, ISS
